Organism: Mus musculus
Source: Enrichr library MGI Mammalian Phenotype 2017
Set type: genes associated with a phenotype

Genes (28):
- Tnk1 (tyrosine kinase, non-receptor, 1)
- Pdpk1 (3-phosphoinositide dependent protein kinase 1)
- Rapgef3 (Rap guanine nucleotide exchange factor (GEF) 3)
- Gdf11 (growth differentiation factor 11)
- Aldh1b1 (aldehyde dehydrogenase 1 family, member B1)
- Rims2 (regulating synaptic membrane exocytosis 2)
- Top3b (topoisomerase (DNA) III beta)
- Thbs1 (thrombospondin 1)
- Lep (leptin)
- Ehd4 (EH-domain containing 4)
- Gcgr (glucagon receptor)
- Lepr (leptin receptor)
- Atxn2 (ataxin 2)
- Sh2b1 (SH2B adaptor protein 1)
- Pparg (peroxisome proliferator activated receptor gamma)
- Brd2 (bromodomain containing 2)
- Men1 (multiple endocrine neoplasia 1)
- Alms1 (ALMS1, centrosome and basal body associated)
- Pik3cb (phosphatidylinositol-4,5-bisphosphate 3-kinase catalytic subunit beta)
- Wdr13 (WD repeat domain 13)
- Pax2 (paired box 2)
- Scg5 (secretogranin V)
- Cpe (carboxypeptidase E)
- Pgr (progesterone receptor)
- Slc2a4 (solute carrier family 2 (facilitated glucose transporter), member 4)
- Ccdc80 (coiled-coil domain containing 80)
- Pcsk2 (proprotein convertase subtilisin/kexin type 2)
- Sox9 (SRY (sex determining region Y)-box 9)

Gene list: MP:0005491 pancreatic islet hyperplasia
